TG(24:0/20:4(5Z,8Z,11Z,14Z)/18:4(6Z,9Z,12Z,15Z))
Homo sapiens, Harmonizome dataset HMDB Metabolites of Enzymes

Link: http://www.hmdb.ca/metabolites/HMDB47479
Set type: metabolite
Association: protein-metabolite associations by manual literature curation
Measurement: association by literature curation

Genes (34):
- APOA1 (apolipoprotein A1)
- APOA4 (apolipoprotein A4)
- APOA5 (apolipoprotein A5)
- APOB (apolipoprotein B)
- APOC3 (apolipoprotein C3)
- APOE (apolipoprotein E)
- CD36 (CD36 molecule (CD36 blood group))
- CEL (carboxyl ester lipase)
- CES1 (carboxylesterase 1)
- CETP (cholesteryl ester transfer protein)
- CPT1A (carnitine palmitoyltransferase 1A)
- CPT1B (carnitine palmitoyltransferase 1B)
- CPT2 (carnitine palmitoyltransferase 2)
- DGAT1 (diacylglycerol O-acyltransferase 1)
- DGAT2 (diacylglycerol O-acyltransferase 2)
- LIPA (lipase A, lysosomal acid type)
- LIPC (lipase C, hepatic type)
- LIPE (lipase E, hormone sensitive type)
- LIPF (lipase F, gastric type)
- LIPG (lipase G, endothelial type)
- LPL (lipoprotein lipase)
- MGLL (monoglyceride lipase)
- MOGAT1 (monoacylglycerol O-acyltransferase 1)
- MOGAT2 (monoacylglycerol O-acyltransferase 2)
- MOGAT3 (monoacylglycerol O-acyltransferase 3)
- MTTP (microsomal triglyceride transfer protein)
- P4HB (prolyl 4-hydroxylase subunit beta)
- PLB1 (phospholipase B1)
- PNLIP (pancreatic lipase)
- PNLIPRP1 (pancreatic lipase related protein 1)
- PNLIPRP2 (pancreatic lipase related protein 2 (gene/pseudogene))
- PNPLA3 (patatin like domain 3, 1-acylglycerol-3-phosphate O-acyltransferase)
- PNPLA4 (patatin like domain 4, phospholipase and triacylglycerol lipase)
- SLC27A1 (solute carrier family 27 member 1)
